BBS7
Homo sapiens, Harmonizome dataset Pathway Commons Protein-Protein Interactions

Bardet-Biedl syndrome 7. This gene encodes one of eight proteins that form the BBSome complex containing BBS1, BBS2, BBS4, BBS5, BBS7, BBS8, BBS9 and BBIP10. The BBSome complex is believed to recruit Rab8(GTP) to the primary cilium and promote ciliogenesis. The BBSome complex assembly is mediated by a complex composed of three chaperonin-like BBS proteins (BBS6, BBS10, and BBS12) and CCT/TRiC family chaperonins. Mutations in this gene are implicated in Bardet-Biedl syndrome, a genetic disorder whose symptoms include obesity, retinal degeneration, polydactyly and nephropathy; however, mutations in this gene and the BBS8 gene are thought to play a minor role and mutations in chaperonin-like BBS genes are found to be a major contributor to disease development in a multiethnic Bardet-Biedl syndrome patient population. Two transcript variants encoding distinct isoforms have been identified for this gene.[provided by RefSeq, Oct 2014] (NCBI Entrez Gene Database, 55212)

Link: http://www.ncbi.nlm.nih.gov/gene/55212
Set type: interacting protein
Association: protein-protein associations from low-throughput or high-throughput protein-protein interaction data
Measurement: association by data aggregation

Genes (30):
ACY1, ALDOB, ARL6, BBIP1, BBS1, BBS10, BBS12, BBS2, BBS4, BBS5, BBS9, CCDC28B, CCT2, CCT3, CCT4, CCT5, CCT8, EXOC7, FHOD1, FLOT1, JUN, KRT18, LZTFL1, MKKS, NUDC,
PAX2, PCM1, TCP1, TTC8, UBC
